Organism: Macaca mulatta
Source: Gene Ontology annotations
Aspect: biological process
Evidence codes: IBA biological aspect of ancestor; IEA electronic annotation

Genes annotated directly (4):
- OPHN1 (oligophrenin 1): involved in, IEA
- C3H21orf91 (chromosome 3 C21orf91 homolog): involved in, IBA; IEA
- TOX (thymocyte selection associated high mobility group box): involved in, IEA
- CHD5 (chromodomain helicase DNA binding protein 5): involved in, IEA

Further genes annotated to more specific terms (1):
ASCL1

GO term: cerebral cortex neuron differentiation
The process in which a relatively unspecialized cell acquires specialized features of a neuron residing in the cerebral cortex.
Identifier: GO:0021895
Parent terms: is a forebrain neuron differentiation
Child terms with annotated genes: cerebral cortex GABAergic interneuron differentiation (1)
